Gene set: MP_VAGINA_ATRESIA
Species: Mus musculus
Database: MSigDB 2026.2.Mm, Mammalian Phenotype Ontology
Description: imperforation or occlusion of the vagina, or adhesion of the walls of the vagina
Exact source: MP:0001144

Members (17):
Ar, Ovol1, Vangl2, Cdkn1c, Fshr, Dhx58, Lztfl1, Gpc3, Lhfpl2, Pax8, Igf2r, Epha1, Cga, Kitl, Lrp2, Mertk, Bmf
